Organism: Homo sapiens
Source: Harmonizome dataset GeneSigDB Published Gene Signatures
Set type: PubMedID
Association: gene-PubMedID associations by PubMedID of publication reporting gene signature
Measurement: association by data aggregation

Genes (2226):
EP300, SLC38A1, DDX56, TBC1D7, FAH, DCLRE1C, ASAP1, ST6GALNAC5, SLC6A15, MAGT1, FIBP, ROMO1, CLMB, HADH, SMAP2, TOP1, GINS4, SERPINB8, KRT15, PRR5L, MKNK1, MATR3, TUSC1, POLD4, WDFY3,
TMEM61, MCUR1, PALB2, SLTM, FAHD2A, COPS7B, NR3C1, CYTH2, WDR4, THBD, ANKRD13C-DT, TMEM94, CHTF18, PSMB7, C2CD5, ZP4, ANKRD18A, PHIP, BET1L, ZDHHC3, AURKC, LAMP2, DSC2, CIB2, TPM4,
ATG4B, GNB1L, ADAM17, BRAT1, ADTRP, FASTKD2, PPP1R35, LETM2, HILPDA, IGFBP4, PCBD1, ZNF681, ZP3, MECR, CHMP1A, PCYT2, EXOC8, CKAP5, SLC38A2, HOXB7, RBM15B, ZNF3, PNISR, APOD, MPV17,
NDUFA3, NARF, PCYT1A, FOLR1, TPST1, AHCTF1, ACKR3, APLP1, USB1, COQ2, RBM10, VPS72, VAMP8, PARP14, PSME3, TWF2, POLE4, ZPR1, DEXI, LMBRD1, PSMC3, RNF103, TBC1D22A, SIRT2, CASP8AP2,
ASPH, STAG1, SS18L1, FBN2, PDIA3, HELZ, PPFIA1, SSNA1, ISG20L2, DUSP14, DPH3, TCF3, DHX29, DNPH1, ZNF512B, ZBTB9, ZFP36L2, AAAS, ITGB1, KCNG1, CTSK, RUNDC1, CTDNEP1, CCDC47, INSIG1,
PTGS2, SMIM12, CYFIP2, AKT1, WDR83OS, PDZD2, LRIG3, RHBDF2, ATG4D, C1GALT1C1, CRIP2, MRPL23, ELF4, TMEM11, ABCB10, COX14, HIGD2A, PIKFYVE, JAK2, SAC3D1, IL1RN, DPY30, CCNI, S100A14, EXOSC3,
NRBP1, ZNF747, EIF5A, AHR, ERAL1, TWIST1, TAX1BP1, CDIP1, NDUFAF5, NET1, XTBD1, TAF5L, EVA1C, SLC25A11, C19orf33, NQO1, CORO1A, SART1, MED28, TMEM41B, ZNF267, XKR8, TMEM258, CCDC43, ACY1,
HACL1, BCS1L, DCAF11, DIS3, THEMIS2, TALDO1, TIMELESS, GCA, TIMM29, WHRN, SNAPIN, RANBP6, SLC25A19, TMSB10, REPS2, NTF4, NR4A2, YIF1A, DR1, SNRPD2, YTHDF1, SNRNP25, LYPLA2, NRG1, CDC34,
EFHD2, CRIPT, MED14, TXN2, CLTC, HOXA2, SDF2, VDAC2, TOMM34, YME1L1, NXT1, POLR3K, S100A13, LSM5, NAXE, ACAT2, GINS2, RBM24, ILF2, EMC9, STAT5A, DCTPP1, EHHADH, FLAD1, AVEN,
PLXNA2, CDK5RAP2, TRIM41, CORO1B, EFNB3, OLFML2A, CMTM7, GIT1, IDH3B, AGR2, POGLUT2, TPD52L2, HINT1, PDLIM7, UPK1B, ATRN, MYL6, LCLAT1, RHOG, MASTL, CSNK2A1, RRP8, ECE2, CNKSR3, MCAM,
ARPC5, CEP112, EGFLAM, CREM, NOD2, FANCL, USP47, AGPS, ZDHHC13, TRNP1, PHC2, POLR1C, CHCHD7, PRAF2, PLA2G7, LAMB1, AGL, CUTC, PINX1, CTDSP2, GIPC1, DAD1, FERRY3, PCBP4, KMT5B,
SULT1A1, GNB1, SERPINA3, RAB4A, MAN2B2, PHLDA1, NDUFS7, DNAJB6, MRPL34, PPP1R7, TNFRSF25, TP53RK, MTMR14, PPP1R11, TNS2, RNF19B, SIRAL1, LRRC8D, STX5, RANGRF, GNPTAB, PTPRE, ZFPM1, MDFI, RPS11,
SPMIP4, SMIM14, SETBP1, CUEDC2, C1QL1, DGKZ, INPP5E, PEA15, ESX1, OPA3, BANF1, HRAS, YARS1, NDUFB7, EGFR, IL33, MGLL, WFDC2, PCDHA12, ATG2B, SEC24B, PIGK, BEX2, GORASP1, BRMS1,
HAX1, CHST11, NIPBL, INTS6, ELOVL7, GALE, HAS3, TAF10, ARFGAP2, WDR83, CWC22, ASCC2, RRP36, OAF, TMEM120A, SVIL, GNA11, UBE4A, BCL6, EMP2, BCAS4, NME4, CDH13, ATP5MC1, ALMS1,
KIAA0930, CRYBG1, PEX19, H2BC5, CST6, ITGAE, HIF1AN, FKBPL, SLC41A1, MRPL28, ANKMY2, EHD3, ARHGDIB, PARP6, SCRN2, COA8, ADIPOR1, ANKRD13B, TPST2, GOT1, PAMR1, CDC42EP5, FASTK, PHPT1, STK35,
ADGRG6, ZBTB1, NME1, AAMP, PABPN1, HDGF, VDAC1, CHKB, CLASP2, CSE1L, GTF2H5, ARL2, ARIH2, TCEAL3, C5orf15, MMP14, STEAP2, PHYKPL, CDC42EP1, MRPL55, STAT4, PRR7, DCUN1D5, NOP58, RNPS1,
ARFGAP1, SAT1, FMNL2, ITGB6, RRAD, SAA4, USP13, PGM3, FSTL1, ANO1, LSM1, AGBL5, EDF1, FLRT3, POLR2J, DDX39A, TAMM41, PLEKHF1, BAD, ZFAND3, ALPK1, LRRC75B, UBTD1, YIPF1, SLC22A4,
PRRC2C, GSTZ1, CREB3, WDR13, INPP5F, PPFIBP2, DRC11, TMEM208, ANTKMT, OGFRL1, TRRAP, CEP350, NDUFA7, SMDT1, ZNF638, MIEF1, OARD1, P4HTM, DGAT1, MEPCE, SNX17, SNRPA, DEDD, RABAC1, CYB5A,
GMPPA, EHF, NDUFA8, RER1, RHBDL2, CEP192, EPB41L2, MYH10, NOTCH2NLA, KRT10-AS1, C1QTNF1, WIPI1, TMEM263, NR1H3, MCAT, SLX9, COMMD6, DDT, ZNF462, CHCHD5, DCAF12, MLST8, PPP4C, PIP4P1, ANXA6,
UQCRQ, TMEM203, DHPS, TNFRSF21, H2BC10, FKBP11, CPNE8, MFAP5, S100A4, RBPMS, LYRM7, HPS3, LAPTM5, CDK5R1, DBP, LRP11, ATF1, ZNF518B, LRRC28, LSM10, PLEKHG4, XIST, IDS, B4GALT5, PPP1CA,
LARP4B, AHNAK, TREM1, DUSP16, CYB5R2, TXN, BCAM, SHTN1, ZNF688, ARPC4, FUNDC1, CHCHD4, COX5B, NCK2, ASS1, PGLS, NAA10, APOBEC3G, PCDHA7, HSPA13, DBNDD2, UBFD1, RFXANK, TMEM42, ATP6V0C,
OCIAD2, TRPC1, NKIRAS2, NTMT1, PRMT2, NUPR1, RPL36, NME2, GCAT, EOGT, SIK1, NEK3, S100A11, VMA12, CLMP, UCKL1, RNASEH1, FKBP1A, ZNF35, RHOD, LAMTOR5, PLPP1, DMTN, NMNAT2, LPXN,
TRAPPC11, LEMD1, MANEAL, SRSF10, SF3B1, ZNF213, PLA2G10, NDUFAF1, DNAJC8, PINK1, SDHAF4, ZMYND19, POLR1G, ANAPC2, SLC39A4, FUCA2, TCEA2, TMEM200A, FOLR3, CHIC2, STX6, MACROD1, FBXO22, RFC2, ARAF,
EBP, C12orf57, ASL, HOMER3, MRPL21, ZNF787, SPATC1L, ADI1, POLDIP2, BTAF1, BAMBI, HYKK, HPS1, ANGPTL4, ANK3, GET3, VWA8, BORCS5, C6orf136, WRN, LCP1, HAUS7, PCGF1, GOLPH3, NREP,
SLC16A4, RTL6, RBBP4, BYSL, PFN2, ABHD14A, MLF2, NUP153, ECI1, YDJC, EXOSC4, CNN2, ARTN, UBOX5, AJUBA, AGPAT5, PPCDC, AIFM2, C9orf78, MRPS33, PLAT, KAT8, SYNE2, TRIAP1, CDKN2A,
PACSIN2, LARP1B, ASB9, BOLA1, SERINC3, CBY1, IRAK2, HCAR3, MTFR1, URI1, EIF2B4, CHMP7, NTPCR, SLC39A6, ZNF212, NDUFA6, PCF11, SEMA4G, SPACA9, UQCC2, EGLN2, NDUFS6, PCDHAC1, PRPSAP2, PADI1,
CRADD, LSM6, BZW2, INTS11, FAM110A, BNIP3, MRPS26, PPP4R1, HOXC10, RPS6KA2, OGG1, DMAC1, PAN2, RPN2, ANAPC11, FAHD2B, ATP6V1E1, SLC16A2, ENKD1, TSLIG1, LCMT1, ZBTB11, FAM193A, MIPEP, DENND1A,
ALDH3A1, PGM2L1, FLYWCH1, SLFN12, AP3S2, TP53BP2, LAMTOR1, SMYD5, MRPL14, BRD4, COQ9, RHEB, SOAT1, NOSIP, MYL12A, CALM1, IFT70B, EIF4G3, CCDC107, ZNF32, DCPS, FKBP8, UFC1, ESS2, ZNF451,
SLC9A6, ACSL3, ZDHHC16, SERF1B, RNF213, MED30, UBL5, TMSB15A, DTD1, TWSG1, PRMT8, TRPM2, TMEM141, MUTYH, PYROXD1, SIRPA, VPS13D, MRPS17, IL15RA, MSANTD3, DAP, SPMIP8, TBC1D31, ANKRD54, LRBA,
DEPP1, STYXL1, POP7, RBM25, ZNF217, PCDHA9, CPS1, NOL3, ITSN2, NMNAT1, POLR2L, ADGRL2, NCOA7, RXRA, LSM4, SAA2, RAB5IF, TMEM160, TCF7L1, GPX3, SMAD3, CDC37, BCAT2, FNDC3B, HLTF,
SAMD1, TLNRD1, PPT2, NANS, PPARD, BEX1, GOSR2, CSNK1D, PDLIM4, TRAF3IP2, SLC39A10, AARSD1, TJP1, COPZ1, KRT18, SERF2, REV3L, MRPS23, MRPL18, TRIM27, ANAPC16, CNOT7, RALGAPB, ATP6V1F, MIOS,
LSM7, ASAH1, PON2, RABL6, SPECC1L, PRCC, TPD52, GNB2, SDR16C5, IMMP2L, LRRC59, MLX, MRPL41, SMURF1, S100A16, UBR3, DYRK3, BCAP29, B3GNT3, CHD1, C19orf12, STN1, MAPKAP1, MDH2, AP2M1,
ZMYND8, TANGO2, TSPO, DHX57, METTL6, NETO2, UBE2E2, EPB41L1, TMEM106B, YAE1, SFXN2, PRNP, RNF5, RBM3, PEMT, PRMT9, GGT6, RRP9, A1BG, CHCHD2, IQCB1, GCDH, C19orf48P, F2R, ETHE1,
YBX1, UGCG, KDM5B, GMDS, ATG12, NAA20, UBR5, URM1, MRPS16, SNRPF, GALNT18, LOXL2, NEDD8, ELOC, DENND4C, TAGLN, EIF3G, CXXC5, SAE1, UBQLN1, UQCR10, FIS1, SLIRP, HPCAL1, ATF7,
GABARAP, DEDD2, ZNF518A, KAT5, COPS2, CDK2AP2, MAP2K4, UNC13B, LTAP1, TNFRSF6B, CHCHD1, COX17, HSD17B8, TAF12, UBE2D4, NUDC, AK2, ATP2B1, CTTNBP2NL, ERCC1, TAGLN2, GTF3C6, VPS13C, PSMD3, ARRDC2,
BAZ1B, PAFAH2, C1orf122, COTL1, STRA13, TPGS2, ERP44, SRRD, CISD1, ARL6IP4, MRPS11, STX10, GALNT5, PER1, AURKAIP1, MSH6, PTPRZ1, GADD45GIP1, OSBPL3, EIF3I, FAM174C, NUP205, SENP3, CLTA, RAP1A,
N4BP2L2, BRK1, COPS6, THOC5, PNO1, STARD10, HIF1A, BLOC1S1, GRB14, DNPEP, MPC2, DAPL1, UXT, KCNJ2, ZFC3H1, PDLIM2, ATP5MJ, AKR7A2, KIF3C, VRK3, TRAPPC3, ITGAV, SZRD1, DMXL1, YBEY,
SPRING1, PIK3C2B, DNAJC1, PEX3, NDUFA11, DIP2C, PAIP2, SNX11, MST1R, LAGE3, ALKBH4, VPS28, NOP56, BAP1, CDK12, S100A10, RAB32, NMRK1, ANAPC5, CD46, RBMXL1, C11ORF48, GPI, EEF1AKMT2, TRIR,
RANBP1, DHX36, SHARPIN, ACTR1A, NPM3, PGF, CLCF1, SASS6, TNFAIP2, RPS19BP1, RNF44, IBTK, DCAF7, DNASE1L1, RCC1L, PARL, COX8A, PPDPF, MTHFS, RNF220, SRM, MAP2, NUDT16L1, CDK4, MANBAL,
PTOV1, C12orf43, TNNT1, FBXL16, PYM1, HARS1, NT5DC2, FZD6, MPND, EMG1, GMPPB, HS1BP3, MED23, SHPRH, HTRA2, MLKL, ABI2, NCOA6, CBX3, SYT8, SACS, SNCA, GGTLC2, IQGAP2, ZFAND2B,
PSMB6, C1GALT1, IGIP, RAVER2, IFI27L2, SNX5, ODF2, ARHGAP12, TRIM26, PCBP1, FADS2, DSTN, PPM1F, MRPS34, ASB1, CASP1, RAB4B, ZBED4, FDPS, ELP5, FOXRED1, ROBO1, GPRIN1, KIF1B, PRDX1,
ACTR3B, POMZP3, RNF14, CLIC1, PRR16, VEZF1, SNRPN, ID3, POLR2I, RAB5B, NSFL1C, KCTD11, CHST12, DNTTIP1, ZDHHC18, TRIM36, PHF5A, SCAPER, PAM16, DENND2B, CCDC9B, EPCAM, HSF2BP, ARFRP1, ZFYVE16,
RAD54B, QNG1, ZNF667, NUP42, SERF1A, PTER, EXOSC5, DDX20, CKS2, SLC26A2, WASHC5, SNAPC1, NUDT21, BMAL2, JPT1, MYG1, XRCC2, DHRS11, PIGU, CCDC124, BPTF, CUX1, SGMS1, ZNF133, MYL5,
CA12, FEZ1, UCK1, FAM219A, EXOSC7, RBMS3, CBS, CREBRF, VPS25, DNAJB2, PHAF1, KCNJ15, MRPL4, MOCS2, FBXW4, ANAPC4, NMRAL1, RPS5, MRPL11, ARRDC1, TMEM117, CCM2, CARHSP1, SMUG1, PTGES3,
B3GALT4, TRAPPC6A, CTSO, RPS6KA4, NT5DC3, MATN2, PAK6, DNER, PGAP6, CYP4F2, IRX1, BBLN, NADK, PDS5B, PSMD13, FNBP4, S100A6, DPP7, LRPPRC, DCTN2, PSMB3, CDK2, HARS2, SAA1, PPP1R16A,
KLHL28, TLCD5, GFER, SERINC1, LRRC37B, MRTO4, TTLL12, RNF10, METTL22, RNASEH2C, DCBLD1, ZIC2, RPS6KA1, RNF181, SERTAD1, RMND5B, FAS, KIFAP3, CENPV, SP140L, ATP2C1, GNS, PRMT1, RAB29, ARID2,
OTUB1, GAL, COL12A1, MPI, CARD18, GJB2, BAK1, MSH2, LURAP1L, PCDHA8, ACTR1B, KIDINS220, PRKD1, BCL2L12, COMTD1, WDR5, CSNK2B, DVL3, DNAJC10, CYB5B, H1-2, SYNJ1, TRAPPC1, KIF1C, RUVBL2,
YIPF3, DZIP3, GIGYF2, RABEPK, BECN1, WDR46, INO80B, SEPHS1, PLSCR4, MME, RHOF, NEDD4, UQCRH, FHL3, FHL1, MED8, MARVELD2, SLC25A39, CENPBD1P, TNFRSF14, COG4, RBM45, DEF8, VAMP3, EXOSC1,
IMP4, ZNF384, DXO, ARAP2, CSRP1, MRPL27, SF3B5, SNF8, COL5A2, NOPCHAP1, PELO, MON2, WDR77, CDHR1, VCPIP1, NDUFB10, ERLIN2, DDA1, C1QBP, SLC41A3, TMX3, UBXN1, ZNF488, H2BC12, SCLY,
RCBTB2, RNF39, CD40, TUT7, FGD1, PRR13, PFDN5, WDR19, ITFG1, SCNM1, MCTS1, SCAF8, ZNF12, RNF113A, PCM1, DUSP23, SLC25A10, EMP1, PLPP6, PSMD2, UBR2, SUN1, R3HDM4, TIMM8B, TAOK1,
NRAS, GSTM3, CAVIN1, CYCS, HSP90B1, SIRT5, SAMD9, LTB4R, TMEM256, HOGA1, KIN, SSU72, EIF1AD, C1orf56, CAPG, OSGEP, SSBP3, TRIM24, DECR2, MCOLN3, LARP6, ESRRA, TRAPPC2L, MRPS7, ENTPD6,
ACP1, MCCC1, RIMS2, NCS1, EIPR1, JOSD2, RIT1, MPG, OSER1, TYW1, SLC7A6OS, FBXO25, DELE1, GLT8D2, STK25, RALY, CHST2, ABLIM3, GOLGB1, ATP6V1B2, EMC6, KCTD3, MRPL54, POLR3B, CEBPZ,
MED11, TENT5B, FBL, GRWD1, SEC13, INTS6L, GRB2, NIT1, ECM1, TMEM167A, PDCD2, PMM2, CLASRP, DCTN5, RBX1, FAM32A, SGCE, BRWD1, PDZD11, DFFA, TIMM10, PHF19, IL18, C11orf24, SLC27A5,
MIF4GD, RPRD2, TRAF7, DPM2, NDUFAF3, CALML3, SIN3A, BCL7C, SNRPB, RCOR3, DENND4A, RNF149, MCRS1, RTL8C, EVA1A, NCOA1, VPS8, NUDT3, MRPL43, PRPS1, SEC61G, BMPR1A, SSBP4, EIF4E2, PTRH1,
IL15, CSRP2, IDH3G, ATP9A, MSRB3, IGFL1, FKBP1B, PQBP1, ATP1B3, H2BC21, DALRD3, COX6B1, FDX2, TXNL4B, MGARP, SEC61B, MYPOP, PLAU, TCP11L1, GABPB1, QDPR, PCDHA1, DEGS1, RHOC, COPE,
BCL7B, NAA38, MEA1, ROBO3, CUL2, GALNT7, RGS3, CD2BP2, ARHGAP39, FUNDC2, RELCH, CCDC167, TPM1, PAM, MAF1, SLK, BBC3, SIAH2, OGA, DYNC2LI1, TBPL1, PDZK1IP1, RTCA, TXNDC17, CIAO2B,
HYCC2, HDAC7, SLC39A8, BDH1, SAXO6, NRCAM, NEMF, ENTR1, MRPS12, MRPL24, DDX39B, TMEM255A, HSD11B1, BCKDK, NOP10, ARL14, EI24, SLC35F3, TNFAIP1, TEX30, NDUFA2, NUBP2, ARMCX3, MAP2K2, ITGB5,
CTU2, NME1-NME2, CDR2L, YIF1B, RBM26, GDF15, WDR7, PAWR, PRICKLE4, TAF11, POP5, MICOS13, TRMT1L, PSMB5, TSEN54, TNFAIP3, CNOT9, FRAT2, DRG1, ZNHIT1, CCDC66, NDUFA13, MFAP2, BGLAP, AP1M1,
FBXW2, SPCS1, COX7A2L, PHLDB2, ORAI2, PELI3, PHF3, SLC35A1, SNU13, ARF3, KRT75, PRSS12, RPL8, PPP1R12C, SRXN1, EGR1, RPAIN, BLOC1S4, PKD2, USP25, NELFCD, RPP14, NFKBIE, FYB1, CCAR1,
ATP5MF, CAPZB, RRP7A, LBH, ATG101, SH2D4A, SESN2, TMEM134, EFCAB7, HSPB8, UBE2M, TPM2, SNURF, CYYR1, TPR, MXRA7, IFT46, ICAM3, POLR1F, MTCH1, BBS10, ZNF394, PNPLA4, CIB1, GNPNAT1,
GNAL, HSD17B11, GOLGA4, LZTR1, GALT, TSR2, FBLN1, IL20RB, HAUS6, SLC26A11, COPS7A, OSBPL10, TMEM87A, IL13RA1, VTI1B, ALKBH2, ATOSB, PCDHA11, RNASE7, DRAP1, CD58, PDS5A, HIVEP2, IL23A, RPLP1,
HEATR5B, NELFE, DEAF1, TMEM242, RPRD1B, GNAI2, PITX1, AIDA, NSMCE1, EIF2B2, MRRF, MRPS2, RPL26L1, PUSL1, PRSS22, TCAF1, ENSA, KYNU, MCRIP2, CARS2, CUTA, POPDC3, RLF, KLK5, ELOF1,
CRELD2, PSMC5, RIC8A, OFD1, DPH6, FDFT1, GUK1, LRRC8C, CARM1, SNAP47, PPCS, BAZ1A, CLDN23, IGF2, BCL2L1, ARL2BP, HERC4, TSR3, POLE3, TWNK, DAXX, USP46, EPS15, DCTN4, TUBB,
AGER, XRN1, ZYX, CHCHD3, STX4, KAT2B, EBAG9, HDHD5, SNX12, EIF6, SACK1F, MECOM, OSTF1, SYNRG, MTREX, PIN1, USP15, HEBP1, ARF4, CD99L2, ACD, PDXP, WDR76, WDR44, CIAPIN1,
FUCA1, MARCHF6, LITAF, LAMTOR2, TIMP2, ATP10D, GLIPR2, GPT2, MRPL2, CPD, SLC2A4RG, LIMK2, EIF3F, MTPAP, SYPL1, MAP3K8, COX7A2, PCDHA6, CTSC, CTBS, BUD31, AKR1A1, CDC25B, LMNB2, FOS,
VPS13A, KDM3A, PCDHA10, HMOX1, BPGM, CYRIA, ZNF415, ALKBH5, ECSIT, CDT1, GTF3C5, RAPH1, UBE2A, GUCD1, ATR, GPX2, NFKBIZ, CPSF4, TNNI3K, CLTB, TPRA1, RRBP1, FBXW5, YEATS4, REX1BD,
NTN4, FBXL2, BLOC1S2, MBD3, CDA, LY75, PRDX5, KLC3, ORMDL2, PAPSS2, RETREG3, ZNF232, LTBP2, MED29, PPIE, CENPC, PPBP, NT5C3B, GAMT, CA2, UBXN8, PACSIN3, COA4, DOCK7, YJU2B,
TIMM10B, VAMP4, TMED3, ACYP2, LAMTOR4, SPHK1, RNASEH2A, NUDT22, PTGES2, TOMM5, BET1, HCCS, GFUS, SMARCA1, BTBD6, CRYAB, CLPP, FAM50B, ATOX1, RING1, GPS2, CDC42, PLAUR, PSMG1, SCG5,
PPIH, WDR18, DOP1A, APEH, MPHOSPH8, ELOB, GPN2, ZNF513, SPSB2, TST, SMIM7, GRPEL1, NUDCD2, ANKRD11, RPS6KC1, ANKRD12, DDRGK1, POLR2F, MAP2K1, INPPL1, CDK5RAP3, ALDOA, COX16, RPL36A, DESI1,
AKAP11, EMD, SHROOM3, JOSD1, TRPT1, FAM50A, CDCA4, GTF2H4, PSMF1, SH3BGRL3, CAPS, RHOA, KIF22, CCHCR1, SGSM3, SMC3, ZNF665, LYSMD1, JRKL, TMEM59, RALGAPA1, TIMMDC1, PEX2, ETFDH, ANKRD50,
SLC25A1, FLII, ITGB1BP1, RNF7, MINPP1, PNKP, IMPACT, CRB3, ETV5, FMC1, RBBP5, ERG28, JMJD8, SRGAP2, ZNF593, NAA80, RAD23A, PRELID1, YIPF2, ZNF410, KIAA0513, HMOX2, MRPS18A, MRPS21, POLD1,
ATAD2, PA2G4, NTM, NRP1, TTC38, TPI1, RANBP2, POLR1H, PXDC1, AMZ2, ZRANB3, ZXDA, ABT1, OCEL1, RITA1, SKP2, POP4, CMSS1, AIP, ARHGDIA, ZMYND11, NDUFA1, SNX33, MSRB1, ZNF555,
NXPE3, PSMC4, BIRC6, MKKS, FAM89B, NKTR, TM9SF3, APRT, SEC14L2, RPL23AP32, NUDT12, DIS3L, MGMT, PREB, NGRN, PIH1D1, ANAPC15, SPSB1, MYCBP2, ING4, IDH2, CBLC, TARBP2, PAFAH1B3, AP5S1,
SUMO4, SLC35A4, CD70, MYL6B, AK1, BCLAF1, ITGBL1, CTBP1, STAM, SP110, SLC48A1, FSIP1, RAB5C, APCDD1, DDX41, POLR3E, KIAA1586, FIG4, ARIH1, SIVA1, TAX1BP3, ZNF582, ATP5F1D, IFRD2, RPP25L,
FAR1, TUFM, NRF1, FBXO42, SELENOW, MSTO1, HINFP, AHCY, TIMM22, CYGB, CDK16, BLVRB, DYNLL2, LYRM4, ZNF324B, TGFA, WHR1, CHCHD6, SUPT4H1, CCDC8, C19orf25, CEP135, POLD2, SMAD7, APPL1,
ST20-AS1, SETD2, GNA15, CTDP1, SFXN1, SLC25A40, MRPL52, ZGPAT, BAZ2B, AP2S1, TIMM13, TLR2, MRPS24, CTTN, REXO4, BMP2, COMMD5, DPF2, GALNT14, BOLA3, VPS26B, UBA7, CBX5, IL36G, TRIP6,
EPM2AIP1, PPP2R1A, CDKN1A, CLIC3, ID1, DHODH, ATAD1, MT1X, BRI3, GIT2, AKR1B10, ANTXR2, DCUN1D3, NUBP1, CAND1, TMEM18, APLF, ATP2B4, CCNO, KCTD2, SUMO3, ZNF91, LSR, MVB12A, PRKX,
FUZ, CENPN, LRR1, MBD6, NDUFS8, TPBG, EXOSC9, ABHD6, PDK4, SLC37A4, LIAT1, GOT2, PCNA, MPST, ACOT7, ZNRD2, ANKHD1-EIF4EBP3, GTF3A, TFPI, CYREN, COASY, RAB34, ATP6AP2, FARSA, CDC50B,
TMA16, NOP16, CYSTM1, SURF1, ZNF526, DRG2, LYLDT1, MARCKSL1, CHMP3, TMEM106C, C19orf53, NEK6, MAD2L2, NFXL1, EREG, HNRNPAB, LRRC23, SURF2, MAP3K9, ITFG2, NHP2, UPP1, DUS3L, ZCCHC17, IFI30,
GULP1, CDH4, MARK4, LCN2, RPUSD3, ABCF2, YKT6, DDIT3, NSMF, IFT20, USP33, PRKAB1, PCMTD2, RNF41, TIMM23, MAP2K3, TIMM50, C8orf33, ANTXR1, PCDHA13, APEX2, TMEM216, CCDC32, RRAS, PHYH,
MARCHF7, SCMH1, TSPAN4, RAB1B, ATP2A2, DCTD, UBE3D, MTX2, DDAH2, PFN1, RECQL, TMEM40, GLIPR1, PHB1, CLCA4, PC, GDI1, NCKIPSD, AHSA1, MAFB, ZNF776, MICA, MRPL37, ARHGEF18, MIIP,
BABAM1, DGUOK, ARF5, ALDOC, CENATAC, IRS2, ACYP1, DCN, KIF9, UPF2, SGPP1, SNPH, POLR2H, PFDN2, KLHL13, PI3, MARCHF2, HOXA9, PRKAG1, TOMM40, TPD52L1, MEST, ARMC6, MYO6, HDHD3,
ATF7IP, PPP1R12A, DPYD, AREG, PSMB2, FKBP7, FAM199X, TMEM54, RBM8A, GFPT2, PLEKHA5, MRPS14, ISOC2, UAP1L1, ZNF785, THOC2, FBLIM1, RGS19, MRPL30, IPO13, LSM2, C1orf50, GGH, CSNK1G2, POLR2K,
SLC18B1, ZFTRAF1, MAP7D1, ADA, CYC1, EIF4EBP1, XDH, NDUFB1, ZNF16, INPP1, NIBAN1, GTPBP6, SLC25A38, FBXO2, PTRHD1, TMEM230, CNN3, PPIC, SMARCB1, ZFP36, NDUFAF6, OSR2, NDUFV3, MIEN1, ALKBH3,
ZCCHC3, ITPA, GPRASP3, OVOL2, KLHL9, SCAND1, SIRT7, THOC1, GBA2, RPP21, MAP3K7CL, CRLS1, ARPC5L, PKIG, CDC37L1, USP21, WDR54, SPINK6, C12orf75, UFL1, E2F8, GPS1, ALDH1B1, MCOLN1, PPIP5K2,
ARFIP2, BIK, PHB2, NARS2, DBI, CXXC1, ORC3, TIMM17B, IQGAP1, PCDHA4, POLR3D, USE1, EPHB2, MRPS15, IFT74, MELTF, LIPA, KTN1, TUSC2, ZFYVE1, INO80C, CRYL1, TIMP3, ZNF746, MACROH2A1,
RNF34, MACF1, FIGNL1, SPAG7, FOSL1, NDUFB2, ZXDC, SENP2, KIF3A, MTFR1L, GEMIN7, SINHCAF, NEIL3, CFL1, FGFR2, GDPD5, PMF1, FKTN, POU2F1, ARPC1B, PPM1G, ASB6, MAPKAPK3, GLO1, TCEAL8,
HYI, CHMP2A, FTSJ1, POLR2D, OAZ2, ARPC1A, NAIF1, MON1B, MRPL53, ASPHD1, PIAS1, SCYL2, B3GNT4, MAP1B, KIF2A, HSD17B1, ATP5MC3, MACROH2A2, COL4A6, NR1H2, SLC40A1, ZNF784, UROS, CTSL, MRPL51,
ARID4A, ISCA2, GPR180, TMEM222, CAVIN3, APEX1, CAPNS1, CLN8, ZNF691, EIF3K, TFPT, MID1IP1, TENT5A, UQCR11, TOMM22, NCOR1, GCC2, PRDM1, ALG6, HOXC13, SRSF9, FNDC4, PMS1, RAVER1, TSSC4,
MTHFD2

Gene list: 17638893-SuppTable2
Study: PMID:17638893
Link: http://genesigdb.org/genesigdb/signaturedetail.jsp?signatureId=17638893-SuppTable2
